Slc36 family of proton-coupled amino acid transporters (SLC36)
Drosophila melanogaster, FlyBase gene groups

Identifier: FBgg0000671
Parent terms: subgroup of Transmembrane carrier proteins (SLC)

Members (11):
acs CG13384 CG16700 CG32079 CG32081 CG43693 CG4991 CG7888 CG8785 path polyph
